Immune system cells, Lung
Homo sapiens, ScType database

Tissue: Lung

Expressed markers (52):
FCGR3A, ITGAM, GIMAP3P, CD4, MS4A14, TRBC1, IL2RA, ADGRE1, CD3G, NRP1, TNFRSF17, CD3E, CEBPE, CD44, CD68, NUSAP1, CSF1R, CR2, PAX5, CD163, CCL17, ITGAE, CD8A, CD80, MZB1,
CDCA3, CD5, EAF2, CD22, CD8B, THBD, HLA-DRA, CD19, CD86, FCER2, PTPRC, CD14, BIRC5, CDK1, XCR1, SLPI, PRG2, LAX1, HMMR, IGHM, FLT3, ITGAX, ARG1, CCL18, CD74,
CD83, CD3D
